Organism: Homo sapiens
Source: Enrichr library GO Biological Process 2026
Set type: genes annotated to a Gene Ontology biological process
Resource: http://www.geneontology.org/

Genes (98):
PDE4DIP, TMEM33, CLEC16A, SYDE1, ARL6IP1, RAB33B, PLXNB1, TECPR1, PARL, PJVK, MAPT, EP300, INO80B, SIRT7, ATP13A2, VPS35, GOLPH3, ARHGEF5, ATG12, EZR, MAVS, PISD, ACTR5, INO80, CAMSAP2,
S100A8, TBC1D25, ACTR8, SCARB2, NF2, CAPN2, MAPK15, DIAPH1, RUVBL1, ACTL6A, MAPK1, MIEF2, CAPN6, PRMT6, ARMH3, CLIC4, TMX2, CENPV, S100A9, RAB43, VPS11, RHOT1, MCRS1, NEXN, ATG5,
PINK1, RBSN, SAR1B, MSN, EHD3, SAR1A, MYO5A, PAK2, STMN3, AKAP9, INO80D, USP6NL, RAP1GDS1, PTK2, CAMSAP3, MUL1, INO80E, RDX, F11R, TAOK1, SYT11, INO80C, CLN3, MGARP, TJP1,
MAPK3, SPEF1, ZEB2, SQSTM1, MTM1, AKT3, SPATA4, PRKN, STX18, TFPT, STX5, UCHL5, RUVBL2, TOM1, SLC30A9, YY1, NFRKB, PREB, CPLANE2, PDE2A, SEC16A, MARK2, STOX1

Set: Regulation of Organelle Organization (GO:0033043)
